Organism: Homo sapiens
Source: miEAA, GO Annotations indirect mature

microRNAs (160):
hsa-miR-373-5p, hsa-miR-5698, hsa-miR-4638-5p, hsa-miR-513c-5p, hsa-miR-6785-5p, hsa-miR-6134, hsa-miR-6808-5p, hsa-miR-1307-3p, hsa-miR-105-5p, hsa-miR-6849-3p, hsa-miR-802, hsa-miR-5189-5p, hsa-miR-6822-3p, hsa-miR-30b-5p, hsa-miR-548ao-3p, hsa-miR-940, hsa-miR-4756-5p, hsa-miR-3927-3p, hsa-miR-6870-3p, hsa-miR-1289, hsa-miR-939-3p, hsa-miR-7114-3p, hsa-let-7g-5p, hsa-miR-196a-3p, hsa-miR-4728-5p,
hsa-miR-6851-5p, hsa-miR-92a-2-5p, hsa-miR-3187-5p, hsa-miR-98-5p, hsa-miR-6893-5p, hsa-miR-1227-3p, hsa-miR-6807-5p, hsa-miR-6504-3p, hsa-miR-377-5p, hsa-miR-371a-5p, hsa-miR-103a-3p, hsa-miR-6799-5p, hsa-miR-4284, hsa-miR-6086, hsa-miR-612, hsa-miR-224-3p, hsa-let-7i-5p, hsa-miR-1827, hsa-miR-4500, hsa-miR-6883-5p, hsa-miR-4708-5p, hsa-miR-4418, hsa-miR-19b-3p, hsa-miR-30d-5p, hsa-miR-129-5p,
hsa-miR-4739, hsa-miR-6514-5p, hsa-miR-760, hsa-let-7e-5p, hsa-miR-4534, hsa-miR-6741-3p, hsa-miR-877-3p, hsa-miR-633, hsa-miR-5693, hsa-miR-593-3p, hsa-miR-7704, hsa-miR-8057, hsa-miR-3158-5p, hsa-miR-4430, hsa-miR-1910-3p, hsa-miR-149-3p, hsa-miR-9-5p, hsa-miR-331-3p, hsa-miR-106a-3p, hsa-miR-1285-3p, hsa-miR-6133, hsa-miR-514b-5p, hsa-miR-34a-5p, hsa-miR-1184, hsa-miR-582-5p,
hsa-miR-30e-5p, hsa-miR-19a-3p, hsa-miR-299-5p, hsa-miR-107, hsa-miR-885-5p, hsa-miR-1247-3p, hsa-miR-1207-5p, hsa-miR-6831-5p, hsa-miR-4510, hsa-miR-6499-3p, hsa-miR-4514, hsa-miR-3135b, hsa-miR-550b-2-5p, hsa-miR-1304-3p, hsa-miR-6512-3p, hsa-miR-8082, hsa-miR-6129, hsa-miR-1296-5p, hsa-let-7c-5p, hsa-miR-8055, hsa-miR-3652, hsa-miR-4294, hsa-miR-181a-5p, hsa-miR-3942-5p, hsa-miR-143-3p,
hsa-miR-6754-5p, hsa-miR-6797-5p, hsa-miR-2355-3p, hsa-miR-4692, hsa-miR-3622b-5p, hsa-miR-6127, hsa-miR-3675-3p, hsa-miR-4680-5p, hsa-let-7b-5p, hsa-miR-4441, hsa-miR-4770, hsa-miR-7156-3p, hsa-miR-6742-5p, hsa-miR-509-5p, hsa-miR-509-3-5p, hsa-miR-7853-5p, hsa-miR-1205, hsa-miR-6088, hsa-miR-455-3p, hsa-miR-873-5p, hsa-miR-200b-5p, hsa-miR-5697, hsa-miR-4684-3p, hsa-miR-616-5p, hsa-miR-4485-5p,
hsa-let-7d-5p, hsa-miR-615-5p, hsa-miR-23b-3p, hsa-miR-101-3p, hsa-miR-4270, hsa-miR-1180-5p, hsa-miR-6860, hsa-miR-504-3p, hsa-miR-4458, hsa-miR-6890-3p, hsa-miR-4309, hsa-miR-3689d, hsa-let-7f-5p, hsa-miR-1249-5p, hsa-miR-17-3p, hsa-miR-6130, hsa-miR-6720-5p, hsa-miR-218-5p, hsa-miR-6511a-5p, hsa-miR-661, hsa-miR-143-5p, hsa-miR-372-5p, hsa-miR-7-5p, hsa-miR-3198, hsa-miR-4703-5p,
hsa-miR-200b-3p, hsa-miR-371b-5p, hsa-miR-484, hsa-miR-122-5p, hsa-miR-4695-3p, hsa-let-7a-5p, hsa-miR-4763-3p, hsa-miR-335-5p, hsa-miR-1321, hsa-miR-4451

microRNA set: regulation of autophagosome maturation (GO:1901096)
